Organism: Bos taurus
Source: Gene Ontology annotations
Aspect: biological process
Evidence codes: IEA electronic annotation

Genes annotated directly: involved in, IEA (4):
XPO7 XPO4 RANBP17 HCLS1

Further genes annotated to more specific terms (137):
- IPO5 (importin 5)
- EIF4E (eukaryotic translation initiation factor 4E)
- KPNA6 (karyopherin subunit alpha 6)
- FMR1 (Fragile X messenger ribonucleoprotein 1)
- CSE1L (chromosome segregation 1 like)
- XPO5 (exportin 5)
- KPNA5 (karyopherin subunit alpha 5)
- NUP188 (nucleoporin 188)
- E2F3 (E2F transcription factor 3)
- ALYREF (Aly/REF export factor)
- THOC3 (THO complex subunit 3)
- ELAVL1 (ELAV like RNA binding protein 1)
- NXT1
- ATXN1 (ataxin 1)
- DDX25 (DEAD-box helicase 25)
- THOC2 (THO complex subunit 2)
- AKIRIN2 (akirin 2)
- NPM1 (nucleophosmin 1)
- NUP35 (nucleoporin 35)
- FAM53C (family with sequence similarity 53 member C)
- NUP160 (nucleoporin 160)
- KPNA1 (karyopherin subunit alpha 1)
- THOC5 (THO complex subunit 5)
- NUP93 (nucleoporin 93)
- HEATR3 (HEAT repeat containing 3)
- XPOT (exportin for tRNA)
- IPO9 (importin 9)
- KPNB1 (karyopherin subunit beta 1)
- RANBP2 (RAN binding protein 2)
- SPRN (shadow of prion protein)
- ZC3H11D (zinc finger CCCH-type containing 11D)
- KPNA4 (karyopherin subunit alpha 4)
- GLE1 (GLE1 RNA export mediator)
- NCBP1
- ENY2 (ENY2 transcription and export complex 2 subunit)
- RAE1 (ribonucleic acid export 1)
- NUP214 (nucleoporin 214)
- PABPN1
- SEM1 (SEM1 26S proteasome subunit)
- STAT3 (signal transducer and activator of transcription 3)
- NDC1 (NDC1 transmembrane nucleoporin)
- NMD3 (NMD3 ribosome export adaptor)
- THOC1 (THO complex subunit 1)
- MCM3AP (minichromosome maintenance complex component 3 associated protein)
- LOC132346044
- SDAD1 (SDA1 domain containing 1)
- LOC785244
- HNRNPA2B1
- PHAX (phosphorylated adaptor for RNA export)
- CHP1 (calcineurin like EF-hand protein 1)
- NUP155 (nucleoporin 155)
- RPS15 (ribosomal protein S15)
- SFN (stratifin)
- E1BCL3
- IPO4 (importin 4)
- IPO7 (importin 7)
- NUP50 (nucleoporin 50)
- KPNA7 (karyopherin subunit alpha 7)
- BUD23 (BUD23 rRNA methyltransferase and ribosome maturation factor)
- PKD1 (polycystin 1, transient receptor potential channel interacting)
- NUP88 (nucleoporin 88)
- IPO13 (importin 13)
- EGR2 (early growth response 2)
- G5E619
- TERT (telomerase reverse transcriptase)
- TGFB1 (transforming growth factor beta 1)
- POM121C (POM121 transmembrane nucleoporin C)
- ANP32B
- NUP107 (nucleoporin 107)
- STRADB (STE20 related adaptor beta)
- NCBP3
- HNRNPA1
- XPO1 (exportin 1)
- TPR
- POLDIP3 (DNA polymerase delta interacting protein 3)
- RANBP3 (RAN binding protein 3)
- LOC615581
- NUP133 (nucleoporin 133)
- APPL2 (adaptor protein, phosphotyrosine interacting with PH domain and leucine zipper 2)
- CITED1 (Cbp/p300 interacting transactivator with Glu/Asp rich carboxy-terminal domain 1)
- LZTS2 (leucine zipper tumor suppressor 2)
- RANBP1 (RAN binding protein 1)
- THOC7 (THO complex subunit 7)
- TRAF3IP2 (TRAF3 interacting protein 2)
- RBM15B (RNA binding motif protein 15B)
- NCBP2
- RSRC1 (arginine and serine rich coiled-coil 1)
- SRSF3 (serine and arginine rich splicing factor 3)
- NUP153 (nucleoporin 153)
- PCID2 (PCI domain containing 2)
- DDX39B (DExD-box helicase 39B)
- KPNA2 (karyopherin subunit alpha 2)
- LTV1 (LTV1 ribosome biogenesis factor)
- PRICKLE1 (prickle planar cell polarity protein 1)
- A0AAA9RWW7
- LOC132344734
- RITA1 (RBPJ interacting and tubulin associated 1)
- RBM33 (RNA binding motif protein 33)
- CDKN1A (cyclin dependent kinase inhibitor 1A)
- NUP58 (nucleoporin 58)
- IPO11 (importin 11)
- EIF6 (eukaryotic translation initiation factor 6)
- ATF2 (activating transcription factor 2)
- XPO6 (exportin 6)
- SIRT6 (sirtuin 6)
- IPO8 (importin 8)
- FYTTD1 (forty-two-three domain containing 1)
- TNPO2 (transportin 2)
- ANP32A
- THOC6 (THO complex subunit 6)
- STRADA (STE20 related adaptor alpha)
- NXF3
- NUP98 (nucleoporin 98 and 96 precursor)
- NXT2
- NOTCH1 (notch receptor 1)
- SARNP (SAP domain containing ribonucleoprotein)
- DDX19A (DEAD-box helicase 19A)
- NUTF2
- NUP85 (nucleoporin 85)
- LSG1
- NEMF
- HIKESHI
- NUP205 (nucleoporin 205)
- SEC13
- RAN (RAN, member RAS oncogene family)
- NXF2
- BCL3 (BCL3 transcription coactivator)
- RANGAP1 (Ran GTPase activating protein 1)
- NXF1
- MAGOH (mago homolog, exon junction complex subunit)
- EIF4A3 (eukaryotic translation initiation factor 4A3)
- SNUPN (snurportin 1)
- NUP62 (nucleoporin 62)
- RANBP3L (RAN binding protein 3 like)
- TNPO1 (transportin 1)
- TNPO3 (transportin 3)
- MMP12 (matrix metallopeptidase 12)

GO term: nuclear transport
The directed movement of substances into, out of, or within the nucleus.
Identifier: GO:0051169
Synonyms: nucleus transport
Parent terms: is a intracellular transport
Child terms with annotated genes: nucleocytoplasmic transport (140)
